Organism: Mus musculus
Source: CellMarker 2.0
Tissue: Thymus
Condition: normal

Marker genes (1):
- Pecam1 (platelet/endothelial cell adhesion molecule 1): review (PMID 34599177)

Cell type: Endothelial cell, Thymus
Cell Ontology: CL:0000115
Papers: Intrathymic differentiation of natural antibody-producing plasma cells in human neonates. Nature communications 2021 (PMID 34599177)
